double-stranded DNA endonuclease activity
Nakaseomyces glabratus CBS 138, Gene Ontology annotations

Catalysis of the hydrolysis of ester linkages within a double-stranded DNA molecule by creating internal breaks.

Identifier: GO:1990238
Synonyms: double-stranded DNA endodeoxyribonuclease activity
Parent terms: is a DNA endonuclease activity; is a hydrolase activity, acting on ester bonds
Child terms with annotated genes: ds/ssDNA junction-specific dsDNA endonuclease activity (1)
Aspect: molecular function
Evidence codes: IEA electronic annotation

Genes annotated directly (1):
- CAGL0K06941g: enables, IEA
